Organism: Danio rerio
Source: FishEnrichr library KEGG 2019
Set type: genes taking part in a curated pathway

Genes (18):
pla2g12a, pla2g6, pla2g4f.2, acox1, rarres3l, pla2g12b, si:ch211-214p16.3, pla2g10, pla2g4f.1, pla2g1b, fads2, pla2g4aa, acaa1, pla2g4ab, acox3, si:ch73-55i23.1, proca1, pla2g3

Gene list: alpha-Linolenic acid metabolism
